Structure: larval visceral muscle cell (part 2 of 2)
Species: Drosophila melanogaster
Database: Alliance of Genome Resources curated wild-type expression
Description: Muscle cell of a muscle of the embryonic/larval intestinal tract. Circular and longitudinal fibers surround the entire intestinal tract, with the exception of the recurrent layer of the proventriculus. The circular fibers derive from a bilaterally symmetrical band of mesodermal cells extending continuously throughout most of the germ band. The longitudinal fibers derive from clusters of mesodermal cells which appear during stage 12 at the posterior end of the embryo and migrate anteriorly.
Identifier: FBbt:00001035
Synonyms: embryonic/larval visceral muscle cell
Parent terms: is a visceral muscle cell; is a larval muscle cell
Child terms with annotated genes: embryonic/larval heart visceral muscle cell (6); embryonic/larval midgut muscle cell (2); embryonic/larval hindgut muscle cell (1); embryonic/larval midgut longitudinal visceral muscle cell (9); embryonic/larval thoracic alary-related muscle cell (2)

Genes expressed here, continued:
- Grip: (embryonic stage 15, RNA in situ); (embryonic stage 13, RNA in situ); 2 more
- gukh (GUK-holder): (embryonic stage 14, RNA in situ); (embryonic stage 16, RNA in situ); 2 more
- Gyc76C: (embryonic stage 17, RNA in situ) PMID:7706258
- Gyg: (embryonic stage 16, RNA in situ); (embryonic stage 13, RNA in situ); 2 more
- H2.0 (Homeodomain protein 2.0): (embryonic stage 15, RNA in situ); (embryonic stage 13, RNA in situ); 2 more
- hfw: (embryonic stage 13, RNA in situ); (embryonic stage 16, RNA in situ); 2 more
- Hip14 (Huntingtin-interacting protein 14): (embryonic stage 14, RNA in situ); (embryonic stage 15, RNA in situ); 2 more
- how: (embryonic stage 15, protein expression) PMID:9169854; (embryonic stage 14, RNA in situ); 13 more
- Hsc70-5: (embryonic stage 16, RNA in situ); (embryonic stage 15, RNA in situ); 2 more
- htl: (embryonic stage 16, RNA in situ); (embryonic stage 13, RNA in situ); 2 more
- Idh3a: (embryonic stage 15, RNA in situ); (embryonic stage 16, RNA in situ); 2 more
- Ilk: (embryonic stage 16, RNA in situ); (embryonic stage 15, RNA in situ); 2 more
- Ip259: (embryonic stage 16, RNA in situ); (embryonic stage 13, RNA in situ); 2 more
- kirre: (embryonic stage 11, in situ reporter) PMID:22306378
- Klc (Kinesin light chain): (embryonic stage 15, RNA in situ); (embryonic stage 14, RNA in situ); 2 more
- Klp3A: (embryonic stage 13, RNA in situ); (embryonic stage 16, RNA in situ); 2 more
- kon: (embryonic stage 14, RNA in situ); (embryonic stage 13, RNA in situ); 2 more
- KrT95D: (embryonic stage 15, RNA in situ); (embryonic stage 13, RNA in situ); 2 more
- l(1)G0004: (embryonic stage 15, RNA in situ); (embryonic stage 13, RNA in situ); 2 more
- l(2)05287: (embryonic stage 13, RNA in situ); (embryonic stage 14, RNA in situ); 2 more
- l(2)05714: (embryonic stage 13, RNA in situ); (embryonic stage 14, RNA in situ); 2 more
- l(2)37Bb: (embryonic stage 15, RNA in situ); (embryonic stage 13, RNA in situ); 2 more
- l(2)efl: (embryonic stage 14, RNA in situ); (embryonic stage 15, RNA in situ); 2 more
- La: (embryonic stage 16, RNA in situ); (embryonic stage 15, RNA in situ); 2 more
- Lipt1: (embryonic stage 14, RNA in situ); (embryonic stage 16, RNA in situ); 2 more
- Lmpt: (embryonic stage 14, RNA in situ); (embryonic stage 13, RNA in situ); 2 more
- lncRNA:CR43836: (embryonic stage 16, RNA in situ); (embryonic stage 14, RNA in situ); 2 more
- Lpin: (third instar larval stage, immunohistochemistry) PMID:20977671
- mAcon1: (embryonic stage 14, RNA in situ); (embryonic stage 15, RNA in situ); 2 more
- Mat89Ba: (embryonic stage 16, RNA in situ); (embryonic stage 13, RNA in situ); 2 more
- mbc: (embryonic stage 13, RNA in situ); (embryonic stage 14, immunohistochemistry) PMID:9245788; 4 more
- Mbs: (embryonic stage 16, RNA in situ); (embryonic stage 14, RNA in situ); 2 more
- Mccc2: (embryonic stage 14, RNA in situ); (embryonic stage 13, RNA in situ); 2 more
- mdy: (embryonic stage 16, RNA in situ); (embryonic stage 15, RNA in situ); 2 more
- Mef2: (embryonic stage 14, RNA in situ); (late embryonic stage, RNA in situ) PMID:8052612; 3 more
- mEFG1: (embryonic stage 13, RNA in situ); (embryonic stage 15, RNA in situ); 2 more
- meso18E: (embryonic stage 14, RNA in situ); (embryonic stage 15, RNA in situ); 2 more
- MESR3: (embryonic stage 13, RNA in situ); (embryonic stage 15, RNA in situ); 2 more
- mew: (embryonic stage 14, RNA in situ); (embryonic stage 13, RNA in situ); 2 more
- mge: (embryonic stage 15, RNA in situ); (embryonic stage 16, RNA in situ); 2 more
- Mhcl: (embryonic stage 13, RNA in situ); (embryonic stage 16, RNA in situ); 2 more
- mib2: (embryonic stage 14, RNA in situ); (embryonic stage 16, RNA in situ); 2 more
- Mic26-27: (embryonic stage 15, RNA in situ); (embryonic stage 14, RNA in situ); 2 more
- Mipp1: (embryonic stage 14, RNA in situ); (embryonic stage 16, RNA in situ); 2 more
- Mkp3: (embryonic stage 15, RNA in situ); (embryonic stage 16, RNA in situ); 2 more
- Mlc1 (Myosin alkali light chain 1): (embryonic stage 16, RNA in situ); (embryonic stage 13, RNA in situ); 2 more
- Mlc2 (Myosin light chain 2): (embryonic stage 13, RNA in situ); (embryonic stage 16, RNA in situ); 2 more
- Mlp60A: (embryonic stage 16, RNA in situ); (embryonic stage, immunohistochemistry) PMID:8794860; 4 more
- Mlp84B: (larval stage, immunohistochemistry) PMID:10397768; (embryonic stage, protein expression) PMID:8794860; 1 more
- Mp20: (embryonic stage 15, RNA in situ); (embryonic stage 14, RNA in situ); 2 more
- Mpcp2: (embryonic stage 14, RNA in situ); (embryonic stage 15, RNA in situ); 2 more
- mRpL16: (embryonic stage 14, RNA in situ); (embryonic stage 15, RNA in situ); 2 more
- mRpL2: (embryonic stage 13, RNA in situ); (embryonic stage 16, RNA in situ); 2 more
- mRpL23: (embryonic stage 13, RNA in situ); (embryonic stage 15, RNA in situ); 2 more
- mRpL48 (mitochondrial ribosomal protein L48): (embryonic stage 14, RNA in situ); (embryonic stage 15, RNA in situ); 2 more
- mRpL51: (embryonic stage 15, RNA in situ); (embryonic stage 13, RNA in situ); 2 more
- mRpS14: (embryonic stage 14, RNA in situ); (embryonic stage 16, RNA in situ); 2 more
- mRpS26: (embryonic stage 16, RNA in situ); (embryonic stage 15, RNA in situ); 2 more
- mRpS31: (embryonic stage 16, RNA in situ); (embryonic stage 14, RNA in situ); 2 more
- mRpS5: (embryonic stage 15, RNA in situ); (embryonic stage 16, RNA in situ); 2 more
- mRpS7: (embryonic stage 16, RNA in situ); (embryonic stage 13, RNA in situ); 2 more
- Mrtf: (embryonic stage 14, RNA in situ); (embryonic stage 16, RNA in situ); 2 more
- msk: (embryonic stage 16, RNA in situ); (embryonic stage 13, RNA in situ); 2 more
- Msp300: (embryonic stage, protein expression) PMID:1289062
- MTF-1: (embryonic stage 13, RNA in situ); (embryonic stage 16, RNA in situ); 2 more
- Mtl: (embryonic stage 15, RNA in situ); (embryonic stage 16, RNA in situ); 2 more
- Mulk: (embryonic stage 16, RNA in situ); (embryonic stage 15, RNA in situ); 2 more
- Muted: (embryonic stage 15, RNA in situ); (embryonic stage 14, RNA in situ); 2 more
- myo: (embryonic stage 15, northern) PMID:10446278; (embryonic stage 17, northern) PMID:10446278; 1 more
- Myo31DF: (embryonic stage 14, RNA in situ); (embryonic stage 16, RNA in situ); 2 more
- Nacalpha: (embryonic stage 13, RNA in situ); (embryonic stage 15, RNA in situ); 2 more
- Nap1: (embryonic stage 16, RNA in situ); (embryonic stage 15, RNA in situ); 2 more
- nclb: (embryonic stage 14, RNA in situ); (embryonic stage 15, RNA in situ); 2 more
- ND-15: (embryonic stage 16, RNA in situ); (embryonic stage 15, RNA in situ); 2 more
- ND-19: (embryonic stage 13, RNA in situ); (embryonic stage 14, RNA in situ); 2 more
- ND-23: (embryonic stage 13, RNA in situ); (embryonic stage 16, RNA in situ); 2 more
- ND-24: (embryonic stage 13, RNA in situ); (embryonic stage 15, RNA in situ); 2 more
- ND-39: (embryonic stage 14, RNA in situ); (embryonic stage 13, RNA in situ); 2 more
- ND-42: (embryonic stage 13, RNA in situ); (embryonic stage 15, RNA in situ); 2 more
- ND-B14.5B: (embryonic stage 14, RNA in situ); (embryonic stage 15, RNA in situ); 2 more
- Ndg: (embryonic stage 13, immunohistochemistry) PMID:21387145; (embryonic stage 16, RNA in situ) PMID:30567930
- NdufA3: (embryonic stage 14, RNA in situ) PMID:36968202; (embryonic stage 13, RNA in situ) PMID:36968202; 3 more
- nemy: (embryonic stage 15, RNA in situ); (embryonic stage 16, RNA in situ); 2 more
- NetA: (embryonic stage 13, RNA in situ); (embryonic stage 16, RNA in situ); 2 more
- NetB: (embryonic stage 14, RNA in situ); (embryonic stage 16, RNA in situ); 2 more
- Neurochondrin: (embryonic stage 13, RNA in situ); (embryonic stage 15, RNA in situ); 2 more
- Nfs1: (embryonic stage 16, RNA in situ); (embryonic stage 14, RNA in situ); 2 more
- NHP2: (embryonic stage 15, RNA in situ); (embryonic stage 16, RNA in situ); 2 more
- NKAIN: (embryonic stage 16, RNA in situ); (embryonic stage 15, RNA in situ); 2 more
- Nmt (N-myristoyl transferase): (embryonic stage 15, RNA in situ); (embryonic stage 14, RNA in situ); 2 more
- noc: (embryonic stage 15, RNA in situ); (embryonic stage 13, RNA in situ); 2 more
- Noc2: (embryonic stage 16, RNA in situ); (embryonic stage 13, RNA in situ); 2 more
- Non3: (embryonic stage 14, RNA in situ); (embryonic stage 13, RNA in situ); 2 more
- nop5: (embryonic stage 15, RNA in situ); (embryonic stage 16, RNA in situ); 2 more
- Nopp140: (embryonic stage 13, RNA in situ); (embryonic stage 16, RNA in situ); 2 more
- Nost: (embryonic stage 14, RNA in situ); (embryonic stage 13, RNA in situ); 2 more
- Nrt: (embryonic stage 15, RNA in situ); (embryonic stage 14, RNA in situ); 2 more
- Ns2: (embryonic stage 15, RNA in situ); (embryonic stage 13, RNA in situ); 2 more
- Nt5c: (embryonic stage 14, RNA in situ); (embryonic stage 16, RNA in situ); 2 more
- Nup35: (embryonic stage 16, RNA in situ); (embryonic stage 13, RNA in situ); 2 more
- Nup50: (embryonic stage 13, RNA in situ); (embryonic stage 15, RNA in situ); 2 more
- opa: (embryonic stage 14, RNA in situ); (embryonic stage 15, RNA in situ); 2 more
- org-1: (embryonic stage 16, RNA in situ); (embryonic stage 14, RNA in situ); 2 more
- orion: (embryonic stage 14, RNA in situ); (embryonic stage 15, RNA in situ); 2 more
- Orp8: (embryonic stage 16, RNA in situ); (embryonic stage 14, RNA in situ); 2 more
- p38b: (embryonic stage 15, RNA in situ); (embryonic stage 13, RNA in situ); 2 more
- Past1: (embryonic stage 15, RNA in situ); (embryonic stage 13, RNA in situ); 2 more
- Pde11: (embryonic stage 16, RNA in situ); (embryonic stage 14, RNA in situ); 2 more
- Pdp: (embryonic stage 15, RNA in situ); (embryonic stage 14, RNA in situ); 2 more
- Pdss2: (embryonic stage 15, RNA in situ); (embryonic stage 16, RNA in situ); 2 more
- PEK: (embryonic stage 14, RNA in situ); (embryonic stage 16, RNA in situ); 2 more
- Phb1: (embryonic stage 16, RNA in situ); (embryonic stage 15, RNA in situ); 2 more
- PheRS-m: (embryonic stage 15, RNA in situ); (embryonic stage 13, RNA in situ); 2 more
- PIG-B: (embryonic stage 14, RNA in situ); (embryonic stage 13, RNA in situ); 2 more
- Pino: (embryonic stage 15, RNA in situ); (embryonic stage 16, RNA in situ); 2 more
- Pitslre: (embryonic stage 16, RNA in situ); (embryonic stage 14, RNA in situ); 2 more
- Polr2E: (embryonic stage 13, RNA in situ); (embryonic stage 15, RNA in situ); 2 more
- porin: (embryonic stage 14, RNA in situ); (embryonic stage 13, RNA in situ); 2 more
- Prps: (embryonic stage 13, RNA in situ); (embryonic stage 14, RNA in situ); 2 more
- pst: (embryonic stage 15, RNA in situ); (embryonic stage 13, RNA in situ); 2 more
- pths: (embryonic stage 16, RNA in situ); (embryonic stage 15, RNA in situ); 2 more
- Ptp4E: (embryonic stage 14, RNA in situ); (embryonic stage 13, RNA in situ); 2 more
- put (punt): (embryonic stage 13, RNA in situ); (embryonic stage 16, RNA in situ); 2 more
- qm: (embryonic stage 13, RNA in situ); (embryonic stage 14, RNA in situ); 2 more
- Rac2: (embryonic stage 15, RNA in situ); (embryonic stage 14, RNA in situ); 2 more
- rau: (embryonic stage 14, RNA in situ); (embryonic stage 13, RNA in situ); 2 more
- Rbf: (embryonic stage 16, RNA in situ); (embryonic stage 14, RNA in situ); 2 more
- Reg-2: (embryonic stage 16, RNA in situ); (embryonic stage 13, RNA in situ); 2 more
- Rga: (embryonic stage 15, RNA in situ); (embryonic stage 16, RNA in situ); 2 more
- rho: (embryonic stage 13, RNA in situ); (embryonic stage 15, RNA in situ); 2 more
- RhoGDI: (embryonic stage 16, RNA in situ); (embryonic stage 13, RNA in situ); 2 more
- RnpS1: (embryonic stage 16, RNA in situ); (embryonic stage 13, RNA in situ); 2 more
- Roe1: (embryonic stage 13, RNA in situ); (embryonic stage 14, RNA in situ); 2 more
- rols: (embryonic stage 16, RNA in situ); (embryonic stage 15, RNA in situ); 5 more
- RpL13A: (embryonic stage 13, RNA in situ); (embryonic stage 15, RNA in situ); 2 more
- RpS12: (embryonic stage 14, RNA in situ); (embryonic stage 15, RNA in situ); 2 more
- RyR: (embryonic stage 14, RNA in situ) PMID:10811919
- salm: (embryonic stage 15, RNA in situ); (embryonic stage 14, RNA in situ); 2 more
- sals (sarcomere length short): (embryonic stage 13, RNA in situ) PMID:18061565; (embryonic stage 16, RNA in situ) PMID:18061565; 4 more
- sand: (embryonic stage 14, RNA in situ); (embryonic stage 16, RNA in situ); 2 more
- Sar1: (embryonic stage 13, RNA in situ); (embryonic stage 14, RNA in situ); 2 more
- Scgalpha: (embryonic stage 15, RNA in situ); (embryonic stage 16, RNA in situ); 2 more
- ScsbetaG: (embryonic stage 16, RNA in situ); (embryonic stage 13, RNA in situ); 2 more
- Sdc: (embryonic stage 16, RNA in situ); (embryonic stage 13, RNA in situ); 2 more
- SdhA: (embryonic stage 14, RNA in situ); (embryonic stage 15, RNA in situ); 2 more
- SdhB: (embryonic stage 15, RNA in situ); (embryonic stage 14, RNA in situ); 2 more
- Sdr: (third instar larval stage, in situ reporter) PMID:23307869
- SelR: (embryonic stage 15, RNA in situ); (embryonic stage 13, RNA in situ); 2 more
- Septin2: (embryonic stage 15, RNA in situ); (embryonic stage 14, RNA in situ); 2 more
- SERCA: (embryonic stage 13, RNA in situ); (embryonic stage 15, RNA in situ); 2 more
- Shal: (embryonic stage 16, RNA in situ); (embryonic stage 13, RNA in situ); 2 more
- sing: (embryonic stage 16, RNA in situ); (embryonic stage 14, RNA in situ); 2 more
- slow: (embryonic stage 13, RNA in situ); (embryonic stage 15, RNA in situ); 2 more
- slp2: (embryonic stage 14, RNA in situ); (embryonic stage 13, RNA in situ); 2 more
- sls: (embryonic stage 15, RNA in situ) PMID:9548712; (embryonic stage 15, RNA in situ) PMID:10669599; 19 more
- smash: (embryonic stage 15, immunohistochemistry) PMID:29358210
- Smox: (embryonic stage 13, RNA in situ); (embryonic stage 15, RNA in situ); 2 more
- Smyd4-2: (embryonic stage 13, RNA in situ) PMID:18714374; (embryonic stage 13, RNA in situ); 5 more
- sn: (embryonic stage 15, RNA in situ); (embryonic stage 14, RNA in situ); 2 more
- sns: (embryonic stage 16, in situ reporter); (embryonic stage 15, in situ reporter); 1 more
- Sobp: (embryonic stage 15, RNA in situ); (embryonic stage 16, RNA in situ); 2 more
- SP1173: (embryonic stage 14, RNA in situ); (embryonic stage 16, RNA in situ); 2 more
- SPARC: (embryonic stage 16, immunohistochemistry) PMID:21387145
- spi: (embryonic stage 15, RNA in situ); (embryonic stage 13, RNA in situ); 2 more
- Ssk: (embryonic stage 14, RNA in situ); (embryonic stage 13, RNA in situ); 2 more
- stck: (embryonic stage 13, RNA in situ); (embryonic stage 16, RNA in situ); 2 more
- stumps: (embryonic stage 14, RNA in situ); (embryonic stage 16, RNA in situ); 2 more
- Su(P): (embryonic stage 15, RNA in situ); (embryonic stage 14, RNA in situ); 2 more
- Swip-1: (embryonic stage 16, RNA in situ) PMID:21896648; (embryonic stage 16, RNA in situ); 4 more
- Taldo (Transaldolase): (embryonic stage 13, RNA in situ); (embryonic stage 14, RNA in situ); 2 more
- tant: (embryonic stage 16, RNA in situ); (embryonic stage 14, RNA in situ); 2 more
- Tasp1: (embryonic stage 13, RNA in situ); (embryonic stage 15, RNA in situ); 2 more
- TFAM: (embryonic stage 14, RNA in situ); (embryonic stage 13, RNA in situ); 2 more
- TfIIB: (embryonic stage 13, RNA in situ); (embryonic stage 14, RNA in situ); 2 more
- ThrRS (Threonyl-tRNA synthetase): (embryonic stage 16, RNA in situ); (embryonic stage 14, RNA in situ); 2 more
- Tif-IA: (embryonic stage 16, RNA in situ); (embryonic stage 14, RNA in situ); 2 more
- Tim9a: (embryonic stage 16, RNA in situ); (embryonic stage 13, RNA in situ); 2 more
- tko: (embryonic stage 14, RNA in situ); (embryonic stage 16, RNA in situ); 2 more
- Tm1: (embryonic stage 16, RNA in situ); (embryonic stage 15, RNA in situ); 2 more
- Tm2: (embryonic stage 16, RNA in situ); (embryonic stage 15, RNA in situ); 2 more
- tmod: (embryonic stage 13, RNA in situ); (embryonic stage 15, RNA in situ); 2 more
- Tom20: (embryonic stage 14, RNA in situ); (embryonic stage 16, RNA in situ); 2 more
- Tom40: (embryonic stage 16, RNA in situ); (embryonic stage 15, RNA in situ); 2 more
- TP53INP: (embryonic stage 16, RNA in situ); (embryonic stage 14, RNA in situ); 2 more
- Trl: (embryonic stage 16, RNA in situ); (embryonic stage 14, RNA in situ); 2 more
- Trm7-32: (embryonic stage 15, RNA in situ); (embryonic stage 16, RNA in situ); 2 more
- tsh: (first instar larval stage, in situ reporter) PMID:20209436
- Ttd14 (TRPL translocation defect 14): (embryonic stage 13, RNA in situ); (embryonic stage 15, RNA in situ); 2 more
- ttm50: (embryonic stage 15, RNA in situ); (embryonic stage 14, RNA in situ); 2 more
- twi: (embryonic stage 13, immunohistochemistry) PMID:3416836; (embryonic stage 14, immunohistochemistry) PMID:3416836; 2 more
- tx: (embryonic stage 13, RNA in situ); (embryonic stage 16, RNA in situ); 2 more
- Ube4A: (embryonic stage 15, RNA in situ); (embryonic stage 14, RNA in situ); 2 more
- Ugt317A1: (embryonic stage 14, RNA in situ); (embryonic stage 16, RNA in situ); 2 more
- unc-45: (embryonic stage 16, immunohistochemistry) PMID:21285246
- up: (embryonic stage 14, RNA in situ); (embryonic stage 15, RNA in situ); 2 more
- UQCR-C2: (embryonic stage 14, RNA in situ); (embryonic stage 16, RNA in situ); 2 more
- Usp47: (embryonic stage 13, RNA in situ); (embryonic stage 16, RNA in situ); 2 more
- VhaSFD: (embryonic stage 14, RNA in situ); (embryonic stage 16, RNA in situ); 2 more
- vig: (embryonic stage 16, RNA in situ); (embryonic stage 15, RNA in situ); 2 more
- vimar: (embryonic stage 14, RNA in situ); (embryonic stage 15, RNA in situ); 3 more
- wal: (embryonic stage 14, RNA in situ); (embryonic stage 13, RNA in situ); 2 more
- wg: (embryonic stage 15, RNA in situ); (embryonic stage 14, RNA in situ); 2 more
- wgn: (embryonic stage 15, RNA in situ); (embryonic stage 13, RNA in situ); 2 more
- wls: (embryonic stage 15, RNA in situ); (embryonic stage 13, RNA in situ); 2 more
- wun: (embryonic stage 15, RNA in situ); (embryonic stage 13, RNA in situ); 2 more
- wupA: (embryonic stage 15, RNA in situ); (embryonic stage 13, RNA in situ); 2 more
- zfh1: (embryonic stage, RNA in situ) PMID:1680377
- zld: (embryonic stage 16, RNA in situ); (embryonic stage 15, RNA in situ); 2 more
- zuc: (embryonic stage 16, RNA in situ); (embryonic stage 14, RNA in situ); 2 more

Further genes annotated to more specific terms (12):
- abd-A (abdominal A)
- AdamTS-A (ADAM metallopeptidase with thrombospondin type 1 motif A)
- bab1 (bric a brac 1)
- ClC-a (Chloride channel-a)
- cpo (couch potato)
- Lim3 (Lim3)
- RapGAP1 (Rap GTPase activating protein 1)
- tey (teyrha-meyrha)
- tup (tailup)
- TyrRII (Tyramine receptor II)
- Ubx (Ultrabithorax)
- vn (vein)
